Organism: Homo sapiens
Source: Harmonizome dataset DisGeNET Gene-Disease Associations
Set type: disease
Association: gene-disease associations curated from genetic association studies
Measurement: genetic association by data aggregation from genome-wide association and other genetic association studies

Genes (29):
ATM, IL17RA, CD81, DNAAF1, TNFRSF13B, TNFSF12, SFTPD, CD79A, CD19, MGP, TAP2, RPGR, NBN, TAP1, MS4A1, TNFRSF13C, IL2RG, NFKB1, HYDIN, DRC4, ICOS, GNPTAB, PLG, CR2, TAPBP,
CD79B, NFKB2, IRF4, PRKCD

Gene set: Recurrent Bronchitis
An increased susceptibility to bronchitis as manifested by a history of recurrent bronchitis. (Human Phenotype Ontology, HP_0002837)
Link: https://www.disgenet.org/browser/0/1/0/C0741796
